Organism: Homo sapiens
Source: Enrichr library PFOCR Pathways 2023
Set type: genes read from a pathway figure of a published paper
Resource: https://pfocr.wikipathways.org/

Genes (9):
MFN1, NRF1, BCL2, UCP3, UCP2, MFN2, FIS1, SIRT1, SIRT3

Gene set: PMC3706566 F6
Study: PMC3706566
